# ZNF385D (zinc finger protein 385D)

Organism: Homo sapiens
Source: ChEA3 tissue library, retina
Content: genes co-expressed with the factor in samples of this tissue

Co-expressed genes (300):
CSRNP3, THSD7A, ZEB2, RORB, ADGRL3, PRDM13, GRIA4, NBEA, ZNF292, MEIS1, CLVS1, SSBP2, SRGAP3, ZNF704, MAGI1, FRYL, ILDR2, LGR4, PTPRG, TRDMT1, PHIP, ST18, FBXW7, RGS22, TET1,
LHX9, LRRTM3, FOXP2, CHD7, FAM184B, ZNF608, SLCO5A1, CRB1, MEGF10, ADGRB3, ZNF354C, ZBTB37, BHLHE22, ARHGEF26, TRIM13, HECW2, NEUROG2, SORCS1, TTC21B, DENND11, RFX3, GTF2IRD2B, KALRN, PCM1, ANGPTL1,
FAT3, ADGRL2, BAZ2B, P2RY1, HES5, ZNF454, CLASP2, TTC23L, NR2E1, NRXN1, HDAC9, WDFY3, ADGRA1, SCYL3, ZNF660, ANKRD20A2P, PTPRD, RIPOR2, ZBTB10, ZNF596, NWD2, PTPRZ1, FAM13C, SUGT1, PLXNC1,
USP47, STOX2, PTPRQ, NCAM1, DPY19L2, KDR, MAB21L1, UBN2, ACVR2A, MED13L, POU2F1, ZNF662, CREB1, STON1, GPR85, QTMAN, JAKMIP2, ANKS1B, CXXC4, HMX1, BBIP1, NRCAM, TOP2B, SENP7, EPHB2,
MOB3B, PCDH9, STON2, HECTD2, PRRT4, P2RY12, GLI3, CNOT6L, MYB, PAN3, PLPPR1, C3orf70, GRIN3A, GPM6A, TMTC2, KAT6B, ADAM22, DST, B3GALT2, AMER2, ZFHX4, ASCL1, CCDC88A, TP53AIP1, EPC2,
PURG, KLF12, NAT8, PCMTD1, CPSF6, PGAP1, CAMK4, SCN3A, STAG1, SYT6, RGS8, EEPD1, FAM110B, DCLK2, GRIK2, SNTG1, PGBD4P3, ADARB2, CARF, SAMTOR, CENPC, ZNF248, TDRD6, PTPRO, GRM8,
KCNMB4, LFNG, ANKRD36, CTD-2195M15.1, IGSF9B, SORCS2, MPPED2, FGF9, SOX2, ATAD2B, KIAA1549, GRID2, THAP12P2, DLL1, ZFP62, GRIA1, FUT9, CASTOR3P, ARHGAP21, RP11-3B12.4, ATF7IP, UBR5, PCDH8, B3GALT1, N4BP2,
TRIB2, N4BP2L2, LRRC7, ZNF300P1, KMT5B, CNOT2, PCDHB3, GXYLT1P3, RNF180, MAEL, C11orf87, PCDHB12, SEMA6A, RP11-183E9.2, TRIM71, PROKR1, FEZF2, BTNL2, BLTP1, PAX6, FZD3, SCN2A, TUT4, RP3-403A15.5, SOX4,
DLG2, CREBZF, EPHA5, HECTD4, KMT2A, HEYL, ANKRD26P4, ZNF638, PCDHB19P, NHLRC2, STON1-GTF2A1L, ZNF250, RNF144A, PREX2, RGS12, ART3, LRRN3, SATB1, RSF1, KANSL1L, CUX2, RP11-768G7.1, NEUROD4, NKTR, FZD5,
NIN, AIF1L, SULT1C4, RPL12P30, NOTCH1, ALMS1P1, NRARP, SEMA5A, MYO16, KIF1B, RBM12B, PROX1, REPS1, RP11-195B21.3, CROCCP3, CR848007.2, RALYL, CCDC89, GRIP1, ZC3H12C, RP11-524C21.1, FAHD2P1, KIT, ANKRD36B, CH17-64J14.4,
MON2, MLLT3, KMT2C, AKT3, NPY1R, LCORL, CTD-2517O10.5, TAFA2, MVB12B, MAPK10, PPM1L, C2CD5, RP11-203L2.3, CADPS, RSBN1, BACH2, LRP6, MAGI3, HDAC4, PBX1, PCDHB4, SLC4A8, RASGEF1B, ZSWIM5, RP11-204M4.1,
ARMC8, SHPRH, ZNF713, GTF2I, SPINK7, ZNF84, LRRTM2, ZKSCAN7, CTNNA3, DISP3, ST13P20, AGO4, ZNF654, PDS5B, CEP97, ZBTB20, RP11-98H4.4, RP11-598O12.1, MAPK8, MARCKS, RP11-112L18.1, PLEKHA1, ZFP2, MTHFD2L, KIAA1958
